Ccdc85b
Mus musculus, miEAA, miRTarBase mature

microRNAs (6):
mmu-miR-1199-5p, mmu-miR-1954, mmu-miR-24-3p, mmu-miR-3106-5p, mmu-miR-544-3p, mmu-miR-546
